Central hypoventilation
Homo sapiens, Human Phenotype Ontology gene annotations

Identifier: HP:0007110
Parent terms: is a Hypoventilation

Genes with this phenotype in their diseases (14):
- DCTN1 (dynactin subunit 1): Perry syndrome (ORPHA:178509, very frequent); Perry syndrome (OMIM:168605)
- MYPN (myopalladin): Cap myopathy (ORPHA:171881, occasional)
- NDUFAF2 (NADH:ubiquinone oxidoreductase complex assembly factor 2): mitochondrial complex I deficiency, nuclear type 10 (OMIM:618233)
- LBX1 (ladybird homeobox 1): central hypoventilation syndrome, congenital, 3 (OMIM:619483, 2/2)
- RET (ret proto-oncogene): Haddad syndrome (ORPHA:99803, very frequent)
- MECP2 (methyl-CpG binding protein 2): severe neonatal-onset encephalopathy with microcephaly (OMIM:300673)
- PHOX2B (paired like homeobox 2B): central hypoventilation syndrome, congenital, 1, with or without Hirschsprung disease (OMIM:209880, 27/27); Haddad syndrome (ORPHA:99803, very frequent)
- FBXO22 (F-box protein 22): Tayoun-Maawali syndrome (OMIM:621184, 3/15)
- TPM3 (tropomyosin 3): Cap myopathy (ORPHA:171881, occasional)
- ALK (ALK receptor tyrosine kinase): Ganglioneuroma (ORPHA:251992, very rare)
- ASCL1 (achaete-scute family bHLH transcription factor 1): Haddad syndrome (ORPHA:99803, very frequent)
- TPM2 (tropomyosin 2): Cap myopathy (ORPHA:171881, occasional)
- HOXA1 (homeobox A1): HOXA1-related syndrome (OMIM:601536, 11/29)
- CRLS1 (cardiolipin synthase 1): combined oxidative phosphorylation deficiency 57 (OMIM:620167, 1/4)
